Organism: Mus musculus
Source: miEAA, miRTarBase mature

microRNAs (3):
- mmu-miR-24-3p
- mmu-miR-26a-5p
- mmu-miR-425-5p

microRNA set: Agpat3
